Organism: Rattus norvegicus
Source: miEAA, miRTarBase mature

microRNAs (1):
- rno-miR-141-3p

microRNA set: Igf2bp2
